Organism: Drosophila melanogaster
Source: Gene Ontology annotations
Aspect: molecular function
Evidence codes: IDA direct assay

Genes annotated directly (1):
- Dscam1 (Down syndrome cell adhesion molecule 1): enables, IDA PMID:16109846

Further genes annotated to more specific terms (3):
- Npc2h (Niemann-Pick type C-2h)
- Npc2e (Niemann-Pick type C-2e)
- Npc2a (Niemann-Pick type C-2a)

GO term: antigen binding
Binding to an antigen, any substance which is capable of inducing a specific immune response and of reacting with the products of that response, the specific antibody or specifically sensitized T-lymphocytes, or both. Binding may counteract the biological activity of the antigen. Antigen binding by an MHC protein complex allows the antigen to be displayed to a T cell or NK cell.
Identifier: GO:0003823
Parent terms: is a binding
Child terms with annotated genes: lipid antigen binding (3)
